# protein-disulfide reductase activity

Organism: Candida tropicalis MYA-3404
Source: Gene Ontology annotations
Aspect: molecular function
Evidence codes: IEA electronic annotation

Catalysis of the reaction: a protein with reduced sulfide groups = a protein with oxidized disulfide bonds.

Genes annotated directly: enables, IEA (12):
- CTRG_06042 (protein disulfide isomerase)
- GRX1 (Grx1p)
- GRX3 (monothiol glutaredoxin)
- CTRG_04173 (monothiol glutaredoxin)
- CTRG_05073 (uncharacterized protein)
- TTR1 (dithiol glutaredoxin)
- CTRG_02680 (glutathione-disulfide reductase)
- TRX1 (thioredoxin)
- CTRG_04432 (uncharacterized protein)
- TRX2 (Trx2p)
- PDI1 (protein disulfide isomerase)
- CTRG_01824 (uncharacterized protein)

Further genes annotated to more specific terms (1):
- TRR1 (thioredoxin-disulfide reductase)

Identifier: GO:0015035
Synonyms: peptide disulfide oxidoreductase activity; peptide disulphide oxidoreductase activity; protein disulfide oxidoreductase activity; protein disulfide-oxidoreductase activity; protein disulphide oxidoreductase activity
Parent terms: is a disulfide oxidoreductase activity; is a catalytic activity, acting on a protein
Child terms with annotated genes: protein-disulfide reductase [NAD(P)H] activity (1)
